Organism: Rattus norvegicus (genes given as human orthologs)
Source: Harmonizome dataset MoTrPAC Rat Endurance Exercise Training
Set type: tissue sample
Association: gene-tissue sample association by differential expression of gene across tissue samples
Measurement: gene expression by RNA-seq

High expression (1):
- OMD (osteomodulin)

Low expression (3):
FBLN1, CILP, LTBP2

Gene list: t56-vastus-lateralis_male_2w
rat tissue sample identified by [tissue]_[sex]_[age in weeks] (Molecular Transducers of Physical Activity Consortium)
